Set: Marie type ataxia
Species: Homo sapiens
Database: Enrichr library Rare Diseases AutoRIF Gene Lists
Set type: genes associated with a disease
Resource: https://amp.pharm.mssm.edu/geneshot/

Genes (68):
- AFP (alpha fetoprotein)
- ANO10 (anoctamin 10)
- APTX (aprataxin)
- ATM (ATM serine/threonine kinase)
- ATN1 (atrophin 1)
- ATR (ATR checkpoint kinase)
- ATXN1 (ataxin 1)
- ATXN2 (ataxin 2)
- ATXN3 (ataxin 3)
- ATXN7 (ataxin 7)
- CACNA1G (calcium voltage-gated channel subunit alpha1 G)
- CAV3 (caveolin 3)
- CHEK1 (checkpoint kinase 1)
- CHEK2 (checkpoint kinase 2)
- CRYAB (crystallin alpha B)
- DCN (decorin)
- DNM1L (dynamin 1L)
- ELOVL5 (ELOVL fatty acid elongase 5)
- FAU (FAU ubiquitin like and ribosomal protein S30 fusion)
- FMR1 (fragile X messenger ribonucleoprotein 1)
- FXN (frataxin)
- GAA (alpha glucosidase)
- GAN (gigaxonin)
- GBA1 (glucosylceramidase beta 1)
- GBA2 (glucosylceramidase beta 2)
- GJB1 (gap junction protein beta 1)
- H2AX (H2A.X variant histone)
- HP (haptoglobin)
- HSPB8 (heat shock protein family B (small) member 8)
- HTT (huntingtin)
- IL1RN (interleukin 1 receptor antagonist)
- KIF5A (kinesin family member 5A)
- LIPE (lipase E, hormone sensitive type)
- MAD2L1BP (MAD2L1 binding protein)
- MAG (myelin associated glycoprotein)
- MBP (myelin basic protein)
- MED25 (mediator complex subunit 25)
- MFN2 (mitofusin 2)
- MMUT (methylmalonyl-CoA mutase)
- MPZ (myelin protein zero)
- NOP56 (NOP56 ribonucleoprotein)
- NPC1 (NPC intracellular cholesterol transporter 1)
- NPC2 (NPC intracellular cholesterol transporter 2)
- OPA1 (OPA1 mitochondrial dynamin like GTPase)
- OPA3 (outer mitochondrial membrane lipid metabolism regulator OPA3)
- PGC (progastricsin)
- PIK3R5 (phosphoinositide-3-kinase regulatory subunit 5)
- PMP22 (peripheral myelin protein 22)
- PNKP (polynucleotide kinase 3'-phosphatase)
- PNPLA6 (patatin like domain 6, lysophospholipase)
- POLE (DNA polymerase epsilon, catalytic subunit)
- POLG (DNA polymerase gamma, catalytic subunit)
- PRKN (parkin RBR E3 ubiquitin protein ligase)
- PRPS1 (phosphoribosyl pyrophosphate synthetase 1)
- RHO (rhodopsin)
- RORA (RAR related orphan receptor A)
- SACS (sacsin molecular chaperone)
- SETX (senataxin)
- SLC25A46 (solute carrier family 25 member 46)
- SLC2A1 (solute carrier family 2 member 1)
- SMPD1 (sphingomyelin phosphodiesterase 1)
- SPG7 (SPG7 matrix AAA peptidase subunit, paraplegin)
- SURF1 (SURF1 cytochrome c oxidase assembly factor)
- TBP (TATA-box binding protein)
- TGM6 (transglutaminase 6)
- TIMM8A (translocase of inner mitochondrial membrane 8A)
- TP53 (tumor protein p53)
- VIT (vitrin)
